HTN3 (Homo sapiens): relations recorded in curated interaction databases

HTN3 interacts with AMY1A (BioGRID) [PMID 26544073]; AMY1B (BioGRID) [PMID 26544073]; AMY1C (BioGRID) [PMID 26544073]; BPIFA2 (BioGRID) [PMID 26544073]; BPIFB1 (BioGRID) [PMID 26544073]; CA6 (BioGRID) [PMID 26544073]; COL1A2 (BioGRID) [PMID 26544073]; DMBT1 (BioGRID) [PMID 26544073]; DNAJB11 (IntAct/BioGRID) [PMID 32296183]; F8 (BioGRID) [PMID 26544073]; FLG (BioGRID) [PMID 26544073]; GRB2 (BioGRID) [PMID 16038803]; H1-1 (IntAct/BioGRID) [PMID 30021884]; HRNR (BioGRID) [PMID 26544073]; HSPA8 (BioGRID) [PMID 26775844]; HTN1 (BioGRID) [PMID 26544073]; LPO (BioGRID) [PMID 26544073]; LTF (BioGRID) [PMID 26544073]; LYZ (BioGRID) [PMID 26544073]; MGP (BioGRID) [PMID 26544073]; MUC7 (IntAct/BioGRID/HPRD) [PMID 16203048, 26544073]; PIK3AP1 (BioGRID) [PMID 26544073]; PIP (BioGRID) [PMID 26544073]; PLCH1 (BioGRID) [PMID 26544073]; PPIA (BioGRID) [PMID 26544073].
HTN3 interacts with PPIB (BioGRID) [PMID 26544073]; PRB2 (BioGRID) [PMID 26544073]; STATH (BioGRID) [PMID 26544073]; TSHZ1 (BioGRID) [PMID 26544073]; ZC3H3 (BioGRID) [PMID 26544073].